Organism: Mus musculus
Source: miEAA, miRTarBase mature

microRNAs (2):
mmu-miR-324-3p, mmu-miR-673-5p

microRNA set: Mkrn2
